Transcription factor: GTF2IRD2B (GTF2I repeat domain containing 2B)
Species: Homo sapiens
Database: ChEA3, GTEx co-expression library
Content: the 300 genes whose expression follows the factor's most closely across GTEx samples

Co-expressed genes (300):
GTF2IRD2, SMAD4, N4BP2L2, DCAF8, EPC1, SIX5, ADHFE1, TBC1D17, DM1-AS, INPPL1, NSMCE4A, VEZF1, ATP6V1F, KLHDC1, IMMP2L, SH3BP5-AS1, PPP6R3, KANSL3, NFIC, NPHP3, CAPN7, DET1, TTC28-AS1, SENP6, ZNF784,
ANAPC16, RXRB, PCMTD1, LINC01359, GSTM2, ARPC5L, DVL3, NEK9, MTR, ZFX, ZNF3, ZNF343, ANKRD10, KLHDC2, MAF1, MLXIP, UBE2Q2P1, SENP7, FBXL12, SCMH1, GATAD1, ZBED5, HELQ, GCFC2, ZNF280D,
PLEKHB2, RERE, METAP1D, TRMT10B, NACC1, SYF2, CTF1, SDR39U1, DENND6A, MITF, CNBP, TOR1AIP1, GFOD3P, ARMCX4, ADAMTS9-AS2, CDPF1, PPIA, EIF4E, KLF3-AS1, HYKK, ARAF, XPA, AKAP8, LUC7L2, DYNLL1,
RNPC3, ZKSCAN8, PNPLA7, ARHGAP6, TSTD2, PCIF1, RBPMS, USP19, TRMT13, DORIP1, SVIL, ZNF500, SETBP1, UBE2G2, ACVR2B-AS1, SETD1B, ANKRA2, KATNB1, YWHAZ, TSHZ3, ZNF333, PRDM5, AFF1, RBMX, ZNF354B,
ZXDC, FBXL19, AP1S1, FTX, ZNF496, VPS54, NETO2, MTERF2, ZNF558, CFL1, ZNF181, DNAJC5, SLC25A38, TCF7L1, C10orf143, PHF2, FOXJ2, ZC3H6, ATP6V1A, ZNF747, NME1, SETMAR, EIF2D, TANC2, ZNF7,
PPP1R9B, MAML1, KANSL1L, CTDSP1, RYK, BCLAF3, ZNF662, EBF4, AMT, ATP6V0C, ZNF559, NR2C1, GNB1, FYCO1, ACOT7, ANAPC4, HPRT1, ARF3, TTC23, RPS6KB1, KANK2, MEF2D, FAM185A, PRKCZ, CALCOCO1,
PDZRN3, CTPS2, ZKSCAN3, ZNF514, CCNB1IP1, YWHAB, KIF2A, BMPR1A, CREBZF, ZNF33A, PM20D2, CKMT2-AS1, ZNF527, TRIM45, ATG14, MAP3K20, TIA1, EIPR1, TDRD3, ZBTB8A, BRI3BP, THNSL2, MLH3, OSBPL9, CCDC174,
SMARCA4, DMD, LSM14A, RCOR3, AP3M2, YJU2B, ARL6IP1, AP2S1, RAP2C-AS1, NUB1, AASS, ZNF491, TMEM150A, ZNF691, KHNYN, SUN1, COQ7, HGSNAT, CEP15, ZNF577, HIPK3, RNFT2, CEP95, UACA, DIO3OS,
RAD51-AS1, SLC7A2, C8orf44, PRORSD1P, EXD3, DYNLT2B, KLF16, RANGAP1, CWF19L2, CZIB, ELP2, EML2, FNBP4, TRAF3, CBY1, YWHAE, ECHDC2, TNS2, NFATC4, WDR45, FHIP2A, THUMPD1, TTC32, PRPF3, DDX59,
EIF3G, DHX35, ANGPTL1, ZNF865, PRP4K, PPP2CA, ARHGAP10, KDM3B, PARP16, SYNPO2, PPP2R2C, WIPF2, SLC7A5, PRKAB2, TMEM161A, H2AX, KLF15, ZNF639, PSMA3-AS1, ABHD18, ILKAP, CDK5, EEF1D, CCDC9B, CUEDC1,
STK32C, ZC3H7A, CRTC3, LINC01649, PDE6D, JPT1, LIPT1, THAP6, LINC00667, ENOSF1, SPEG, SMYD4, FHL1, PAK6, TEDC2, CNNM1, ZNF140, ZNF345, CLTC, KLHL24, OGFOD3, OTUB1, KLF9, STX6, MUS81,
PAFAH1B3, SLC2A4RG, PAXBP1, ZNF502, ZNF76, SOS1, EIF3L, FOXO1, RAI2, FSD1, PKM, SMC5, CSMD1, SLC2A4, PITPNM1, TMEM18, NUMA1, METTL25B, IL17RC, CLK1, TCEAL1, ERICH3, LINC01376, ERCC6L2, PRXL2B
